rno-miR-323-3p
Rattus norvegicus, miRDB v6.0

Method: targets predicted by MirTarget, scored from 50 to 100; a score above 80 is most likely real

Predicted targets, score 80 to 90 (48):
Zfp105 Phf12 Ogt Cyp2s1 Tpp2 Pou4f2 Gja1 Tslig2 Cipc Slc25a16 Tp63 Per2 Mtch2 Rock2 Fmr1 Ppm1b Itpr3 Mme Mapk6 Ppm1l Raph1 Ints7 Gclm Rasgrf1 Cacna1c
Dhx9 Lpar4 Acsl6 Rc3h2 Anxa7 Gria2 Aftph Zfp608 Azin1 Tmeff2 Fbxo8 Psme3 Spart Klf11 Paip1 Kitlg Cks2 Cpt1a Ubxn2a Mtmr2 Adipor1 Sult6b1 Chmp5

Predicted targets, score 90 to 100 (29):
- Arl1 (ARF like GTPase 1)
- Atp11a (ATPase phospholipid transporting 11A)
- Bmp1 (bone morphogenetic protein 1)
- Calb1 (calbindin 1)
- Cald1 (caldesmon 1)
- Casp8ap2 (caspase 8 associated protein 2)
- Dnaaf9 (dynein axonemal assembly factor 9)
- Dnajc6 (DnaJ heat shock protein family (Hsp40) member C6)
- Elmod2 (ELMO domain containing 2)
- Fam135a (family with sequence similarity 135, member A)
- Fam216a (family with sequence similarity 216, member A)
- Fnip1 (folliculin interacting protein 1)
- Gad1 (glutamate decarboxylase 1)
- Hipk1 (homeodomain interacting protein kinase 1)
- Hmgcs1 (3-hydroxy-3-methylglutaryl-CoA synthase 1)
- Ifrd1 (interferon-related developmental regulator 1)
- Lrrn1 (leucine rich repeat neuronal 1)
- Pbx3 (PBX homeobox 3)
- Pirb (paired Ig-like receptor B)
- Plppr5 (phospholipid phosphatase related 5)
- Ppp4r2 (protein phosphatase 4, regulatory subunit 2)
- Prpf4b (pre-mRNA processing factor 4B)
- Pum1 (pumilio RNA-binding family member 1)
- Tbl1xr1 (TBL1X/Y related 1)
- Ubap2 (ubiquitin-associated protein 2)
- Wdr44 (WD repeat domain 44)
- Wdr45 (WD repeat domain 45)
- Zfp36 (zinc finger protein 36)
- Zfp68 (zinc finger protein 68)

Transcript models since retired from RefSeq, score 80 or more (1):
NM_001313948
